# Rgma

Organism: Mus musculus
Source: miEAA, NPInter mature

microRNAs (19):
mmu-miR-130a-3p, mmu-miR-130b-3p, mmu-miR-181a-5p, mmu-miR-181b-5p, mmu-miR-181c-5p, mmu-miR-181d-5p, mmu-miR-1894-3p, mmu-miR-291b-3p, mmu-miR-301a-3p, mmu-miR-301b-3p, mmu-miR-423-3p, mmu-miR-467b-3p, mmu-miR-494-3p, mmu-miR-543-3p, mmu-miR-582-3p, mmu-miR-6240, mmu-miR-653-5p, mmu-miR-721, mmu-miR-871-5p
